Organism: Homo sapiens
Source: Harmonizome dataset CCLE Cell Line Gene CNV Profiles
Set type: cell line
Association: gene-cell line associations by copy number variation of gene across cell lines
Measurement: copy number variation by microarray

High copy number (137):
- THOC3 (THO complex subunit 3)
- RASA3 (RAS p21 protein activator 3)
- NSMCE2 (NSE2 SUMO ligase component of SMC5/6 complex)
- PLCB1 (phospholipase C beta 1)
- TRIB1 (tribbles pseudokinase 1)
- PDE4DIP (phosphodiesterase 4D interacting protein)
- LINC00861 (long independently transcribed non-coding RNA 861)
- EEF1DP3 (eukaryotic translation elongation factor 1 delta pseudogene 3)
- TRPC7 (transient receptor potential cation channel subfamily C member 7)
- FBN2 (fibrillin 2)
- CD14 (CD14 molecule)
- IK (IK cytokine)
- MIR3655 (microRNA 3655)
- DND1 (DND microRNA-mediated repression inhibitor 1)
- TMCO6 (transmembrane and coiled-coil domains 6)
- WDR55 (WD repeat domain 55)
- NDUFA2 (NADH:ubiquinone oxidoreductase subunit A2)
- ZMAT2 (zinc finger matrin-type 2)
- HARS2 (histidyl-tRNA synthetase 2, mitochondrial)
- HARS1 (histidyl-tRNA synthetase 1)
- VTRNA1-2 (vault RNA 1-2)
- VTRNA1-1 (vault RNA 1-1)
- VTRNA1-3 (vault RNA 1-3)
- APBB3 (amyloid beta precursor protein binding family B member 3)
- SLC35A4 (solute carrier family 35 member A4)
- EIF4EBP3 (eukaryotic translation initiation factor 4E binding protein 3)
- SRA1 (steroid receptor RNA activator 1)
- KRT17 (keratin 17)
- KRT42P (keratin 42, pseudogene)
- KRT16 (keratin 16)
- CLEC18B (C-type lectin domain family 18 member B)
- ANKHD1-EIF4EBP3 (ANKHD1-EIF4EBP3 readthrough)
- ANKHD1 (ankyrin repeat and KH domain containing 1)
- UPK3B (uroplakin 3B)
- PCDHB2 (protocadherin beta 2)
- PCDHB3 (protocadherin beta 3)
- PCDHB1 (protocadherin beta 1)
- PCDHB12 (protocadherin beta 12)
- PCDHB13 (protocadherin beta 13)
- PCDHB11 (protocadherin beta 11)
- SLC4A9 (solute carrier family 4 member 9)
- ST13P4 (ST13, Hsp70 interacting protein pseudogene 4)
- CYSTM1 (cysteine rich transmembrane module containing 1)
- PFDN1 (prefoldin subunit 1)
- PCDHB19P (protocadherin beta 19 pseudogene)
- PCDHB18P (protocadherin beta 18 pseudogene)
- PCDHB14 (protocadherin beta 14)
- PCDHB15 (protocadherin beta 15)
- PCDHB16 (protocadherin beta 16)
- PCDHB7 (protocadherin beta 7)
- PCDHB8 (protocadherin beta 8)
- PCDHB4 (protocadherin beta 4)
- PCDHB5 (protocadherin beta 5)
- PCDHAC2 (protocadherin alpha subfamily C, 2)
- PCDHAC1 (protocadherin alpha subfamily C, 1)
- PCDHA12 (protocadherin alpha 12)
- PCDHA13 (protocadherin alpha 13)
- HBEGF (heparin binding EGF like growth factor)
- DLEU1 (deleted in lymphocytic leukemia 1)
- YIPF5 (Yip1 domain family member 5)
- SLC25A2 (solute carrier family 25 member 2)
- TAF7 (TATA-box binding protein associated factor 7)
- PCDHB9 (protocadherin beta 9)
- PCDHGB8P (protocadherin gamma subfamily B, 8 pseudogene)
- PCDHGC3 (protocadherin gamma subfamily C, 3)
- PCDHGC4 (protocadherin gamma subfamily C, 4)
- PCDHGC5 (protocadherin gamma subfamily C, 5)
- PCDHB10 (protocadherin beta 10)
- MIR16-1 (microRNA 16-1)
- PCDHGB3 (protocadherin gamma subfamily B, 3)
- PCDHGA10 (protocadherin gamma subfamily A, 10)
- PCDHGA9 (protocadherin gamma subfamily A, 9)
- PCDHGB6 (protocadherin gamma subfamily B, 6)
- PCDHGB7 (protocadherin gamma subfamily B, 7)
- PCDHGB1 (protocadherin gamma subfamily B, 1)
- PCDHGA8 (protocadherin gamma subfamily A, 8)
- PCDHGB2 (protocadherin gamma subfamily B, 2)
- PCDHGA2 (protocadherin gamma subfamily A, 2)
- PCDHGA1 (protocadherin gamma subfamily A, 1)
- PCDHGA3 (protocadherin gamma subfamily A, 3)
- PCDHGA6 (protocadherin gamma subfamily A, 6)
- PCDHGA7 (protocadherin gamma subfamily A, 7)
- PCDHGA4 (protocadherin gamma subfamily A, 4)
- PCDHGA5 (protocadherin gamma subfamily A, 5)
- PCDHGB4 (protocadherin gamma subfamily B, 4)
- PCDHGA12 (protocadherin gamma subfamily A, 12)
- PCDHGA11 (protocadherin gamma subfamily A, 11)
- PCDHGB5 (protocadherin gamma subfamily B, 5)
- PCDHB17P (protocadherin beta 17 pseudogene)
- MIR15A (microRNA 15a)
- PCDHB6 (protocadherin beta 6)
- LOC100505658
- MIR581 (microRNA 581)
- SPINK1 (serine peptidase inhibitor Kazal type 1)
- LOC729080
- SLC36A1 (solute carrier family 36 member 1)
- SLC36A2 (solute carrier family 36 member 2)
- PCDH12 (protocadherin 12)
- HDAC3 (histone deacetylase 3)
- FCHSD1 (FCH and double SH3 domains 1)
- RELL2 (RELT like 2)
- ARAP3 (ArfGAP with RhoGAP domain, ankyrin repeat and PH domain 3)
- DIAPH1 (diaphanous related formin 1)
- ARHGAP26-AS1 (ARHGAP26 antisense RNA 1)
- FAT2 (FAT atypical cadherin 2)
- ZNF300 (zinc finger protein 300)
- GNPDA1 (glucosamine-6-phosphate deaminase 1)
- SLC36A3 (solute carrier family 36 member 3)
- RNF14 (ring finger protein 14)
- SCGB3A2 (secretoglobin family 3A member 2)
- C5orf46 (chromosome 5 open reading frame 46)
- HMHB1 (histocompatibility minor HB-1)
- SPINK9 (serine peptidase inhibitor Kazal type 9)
- PCDH1 (protocadherin 1)
- SAP30L (SAP30 like)
- DELE1 (DAP3 binding cell death enhancer 1)
- HAND1 (heart and neural crest derivatives expressed 1)
- C1QTNF9 (C1q and TNF related 9)
- SPATA13-AS1 (SPATA13 antisense RNA 1)
- PARP4 (poly(ADP-ribose) polymerase family member 4)
- MIR2276 (microRNA 2276)
- SPATA13 (spermatogenesis associated 13)
- ATP12A (ATPase H+/K+ transporting non-gastric alpha2 subunit)
- ARHGAP26 (Rho GTPase activating protein 26)
- RBM22 (RNA binding motif protein 22)
- SYNPO (synaptopodin)
- NR3C1 (nuclear receptor subfamily 3 group C member 1)
- MIR5197 (microRNA 5197)
- DCTN4 (dynactin subunit 4)
- MIR3141 (microRNA 3141)
- GPX3 (glutathione peroxidase 3)
- ZNF300P1 (zinc finger protein 300 pseudogene 1)
- AMER2 (APC membrane recruitment protein 2)
- CCDC69 (coiled-coil domain containing 69)
- GM2A (ganglioside GM2 activator)
- KIF4B (kinesin family member 4B)
- SAP30L-AS1 (SAP30L and GALNT10 antisense RNA 1)

Low copy number (811):
CT47A1, CT47A6, CT47A5, FPR3, CT47A7, CT47A4, CT47A9, PCNX3, MAP3K11, CT47A3, SPANXN2, CT47A8, CT47A2, MRAP, FBXL17, APIP, CT47B1, CT47A11, DCAF4, CT47A10, GABRE, GLUD2, CT47A12, AKAP6, SOX15,
SAT2, FXR2, SHBG, ATP1B2, ARHGAP44, ACOT2, MCTS1, C1GALT1C1, ADAM20, ADAM20P1, MAP3K9, MED6, ID2, KIDINS220, KIAA1217, SRSF5, SLC10A1, SUSD6, LOC100289511, ERH, SLC39A9, CCDC177, PLEKHD1, EXD2, RDH11,
VTI1B, ARG2, PIGH, SMC2, TEX21P, ACOT6, ZNF410, ENTPD5, PTGR2, PNMA1, DNAL1, ACOT4, ISCA2, MIR4709, NPC2, PROX2, FCF1, BBOF1, ALDH6A1, AREL1, DLST, YLPM1, RPS6KL1, FOS, PGF,
LINC01220, NEK9, TMED10, EIF2B2, MLH3, ZC2HC1C, JDP2, ACYP1, GPATCH2L, PSEN1, NUMB, RIOX1, MIR4505, DPF3, ADAM21, MBOAT2, EIF2S1, PLEK2, ATP6V1D, F11, SLIRP-OT1, SLIRP, ALKBH1, SPTLC2, SNW1,
NOXRED1, MIR1260A, NGB, CFL2, EAPP, SPTSSA, IGBP1P1, MBIP, PTCSC3, PPP2R3C, INSM2, NFKBIA, PSMA6, BRMS1L, CHURC1, GPX2, RAB15, MIR4706, FNTB, LOC100506321, CHURC1-FNTB, ZBTB25, AKAP5, ZBTB1, HSPA2,
PPP1R36, MTHFD1, SYNDIG1L, VRTN, ABCD4, VSX2, RDH12, CRHR1, TGFB3, ERG28, FLVCR2, RBM25, COX16, ADAM21P1, CIPC, IRF2BPL, VIPAS39, AHSA1, DCAF5, SNX6, LOC145474, FAM177A1, DIO2, ZFP36L1, MIR548Y,
SYNJ2BP, TTC9, SNORD127, GARIN2, PCNX1, SERTAD4BP, GSTZ1, POMT2, SAMD15, TMED8, NKX2-8, NKX2-1, SFTA3, RALGAPA1, MIR4708, MAX, FUT8-AS1, ESR2, COQ6, PRORP, FAM161B, ZFYVE26, G2E3, IFT43, ZFYVE1,
ARHGAP5-AS1, SYNJ2BP-COX16, RPL10L, GPR33, LRRC74A, VASH1, ISM2, MIR624, LOC100506071, STRN3, SCN1A, NFAM1, SNORD56B, SEC23A, GEMIN2, PNN, SLC25A21-AS1, PAX9, PLEKHG3, SCFD1, HIF1A-AS2, COCH, SPTB, LRRFIP1, CCDC196,
PALS1, DTD2, CLEC14A, SSTR1, SRP54, ZDHHC22, ANGEL1, DHRS4-AS1, NPAS3, GRHL1, AP1G2, THTPA, ZFHX2, JPH4, SNORA79, DHRS2, EGLN3, MIA2, LOC100288846, TRAPPC6B, MIR4503, FKBP3, FOXA1, SNAPC1, SYT16,
PRPF39, ESRRB, FSCB, MTHFSD, FOXC2, FLJ30679, GALNT16, STON2, MIR5586, DORIP1, AP4S1, KLHL28, GZMH, CTSG, GZMB, CMA1, FANCM, CLMB, MIR1910, BATF, GINS2, HEATR5A, PAPLN, HECTD1, SLC8A3,
DHRS4L1, GTF2A1, CBLN3, NFATC4, RIPK3, MIR4307, TDRD5, LOC400558, SLC22A31, CDH15, SPATA2L, VPS9D1, ZNF276, VPS9D1-AS1, SPATA33, CHMP1A, CDK10, DPEP1, TOGARAM1, BAZ1A, TMEM229B, FOXL1, MIS18BP1, LINC01551, FOXG1,
TP53, LOC100129617, CYLC2, MVD, IL17C, CYBA, NRL, CPNE6, FOXF1, LOC146513, PSME2, EMC9, PSME1, FITM1, DCAF11, PCK2, ARHGAP5, LINC00917, SNAI3, SDR39U1, KHNYN, NYNRIN, TSHR, LINC00648, FBXO33,
LINC00298, LINC00304, MIR5189, ZFPM1, CIDEB, LTB4R, ADCY4, LTB4R2, SNORD68, MAP1LC3B, FANCA, ACSF3, LINC00299, MIR4720, PRKD1, EMC8, LTBP2, GSE1, CARMIL3, RNF31, CHMP4A, TM9SF1, TSSK4, TINF2, NEDD8-MDP1,
IPO4, NEDD8, GMPR2, REC8, IRF9, MDP1, SMOC1, LINC00645, GAN, DIO2-AS1, ZNF469, NOP9, ZNF778, SPG7, C16orf95, FENDRR, SIPA1L1, CDT1, APRT, ZNF804B, MIPOL1, RABGGTA, TGM1, MKLN1, SNAI3-AS1,
PLEKHH1, BCO1, DHRS1, PABPN1L, TRAPPC2L, ZC3H18, DHRS4, TMEM63C, CPNE7, FUT8, PTPRK, HIF1A, ACTN1, MC1R, SPIRE2, TUBB3, CENPBD1P, TCF25, DEF8, RNF166, NOVA1, APOL4, PRDM7, FOXP1, LOC100287036,
FAM149A, JPH3, ZCCHC14, THNSL1, CA5A, AFG3L1P, COX4I1, SLC7A5, ENKUR, LINC00639, LRFN5, ACO1, URAHP, GAS8-AS1, DRC4, KLHDC4, MIR603, ADCK1, PRTFDC1, SHROOM2, SUV39H2, CEP128, MIDEAS, GALNS, RPP38-DT,
RPP38, ACBD7, OLAH, PPIAP30, DCLRE1C, MEIG1, MIR4476, NUBPL, DBNDD1, TTLL5, CDNF, CBFA2T3, ARHGAP21, RPL13, OPTN, PRPF18, NMT2, LOC283070, LIN52, HSPA14, MIR1265, MCM10, PHYH, BEND7, UCMA,
SEPHS1, FAM171A1, RHOXF1, SEC61A2, DHTKD1, NUDT5, ASAP2, TBC1D28, MIR4480, DPH1, OVCA2, MIR132, MIR212, OR1G1, OR1A2, CLUH, HIC1, OR1D2, OR1A1, OR3A1, OR3A2, PLCG2, UPF2, CDRT15L2, ARL5B,
CCDC144CP, SLC47A1, FOXO3B, EVPLL, ZNF286B, B9D1, RNF112, MAPK7, MFAP4, MIR1180, TSR1, SRR, SNORD91A, SNORD91B, MNT, NEBL-AS1, MIR1253, PAFAH1B1, OR1E2, STXBP6, OR1D4, EPN2-IT1, OR1E1, OR3A3, SPATA22,
ASPA, SERPINF2, EPN2-AS1, MIR4675, MIR1915HG, MIR1915, SKIDA1, CDC123, NEBL, HACD1, ST8SIA6-AS1, TRPV3, ALDH3A2, COMMD3, LOC100499489, SPAG6, BMI1, COMMD3-BMI1, LOC100130992, EBLN1, SACK1G, RPA1, UCN3, NET1, TUBAL3,
CALML3, CALML5, MIR22HG, TLCD2, MIR22, WDR81, C1orf116, METTL16, LINC00710, SFTA1P, CELF2-AS2, PRKCQ-AS1, TAX1BP3, P2RX5-TAX1BP3, P2RX5, EMC6, PRKCQ, BHLHA9, TRIM16L, TRARG1, KRT17P5, ATP2A3, P2RX1, MYBBP1A, GGT6,
SPNS2, CAMKK1, PIGZ, RTN4RL1, HASPIN, OR3A4P, AKAP10, FBXW10, TVP23B, PROSER2-AS1, SHPK, ECHDC3, SLC47A2, SLC39A12-AS1, C1QL3, ST8SIA6, KRT16P3, AKR1C8, OTUD1, TRDMT1, C10orf67, PTF1A, MINDY3, IL15RA, ANKRD16,
MIEF2, SMCR8, LLGL1, FLII, ALKBH5, MYO1C, PITPNA-AS1, INPP5K, SCARF1, RILP, PRPF8, DNAJC1, RANGRF, SLC25A35, ARHGEF15, ITIH2, KIN, ATP5F1C, OR1D5, RNF222, RPL26, LOC100128288, KRABD2, MIR4722, SPDYE4,
CCDC42, SERPINF1, PLD6, NSUN6, COPS3, MLLT10, PROSER2, PRPSAP2, VIM, GDI2, TASOR2, USP6NL, EPN2, FBH1, SMYD4, SHMT1, MFSD6L, AKR1C1, TOP3A, CRK, SLC43A2, VAMP2, BORCS6, MIR4521, TMEM107,
ITIH5, BANP, SGSM2, NDEL1, CNTROB, RAD51B, NCBP3, MIR3155B, MIR3155A, GATA3-AS1, TAF3, ULK2, FLCN, LOC399715, CTNS, PIMREG, VMO1, ZBTB33, TMEM255A, NKAPP1, CHRNE, PSMB6, PLD2, GLTPD2, C17orf107,
MINK1, AIPL1, TM4SF5, SLC25A11, PFN1, ENO3, SPAG7, CAMTA2, RNF167, INCA1, GP1BA, SLC52A1, AKR1C2, KIF1C, TRAPPC1, MRM3, KCNAB3, SCARNA21, LOC284023, CHD3, MSRB2, RASD1, MED9, PIK3R5, SFMBT2,
PIK3R6, PER1, AURKB, KDM6B, CYB5D1, NAA38, TMEM88, ZNF594, USP6, RPL29P2, GPHN, MYH10, SMG6, ZNF232, HES7, ALOX12B, MIR4314, PFAS, GUCY2D, ALOXE3, MAGOH2P, ADPRM, SCO1, MANCR, LINC00705,
MYH3, RBM17, YWHAE, EFNB3, GATA3, CFAP52, RPAIN, C1QBP, LAMP2, PITRM1-AS1, LOC728392, DERL2, MIS12, FAM74A4, MPRIP, RABEP1, ZMYND15, MED11, CXCL16, ARRB2, ATP1B4, ZNF287, ZNF624, LINC00324, CTC1,
DBIL5P, TLCD3A, GEMIN4, FAM106C, GLOD4, TMEM220, CCDC3, ATPAF2, DRG2, MYO15A, C17orf100, ALOX15P1, MIR4520-1, MIR4520-2, MIR1288, UBB, CENPV, SLC13A5, CYB5D2, LIAT1, ALOX15B, CTU2, MIR33B, MYH1, SREBF1,
SMTNL2, SMCR5, AKR1E2, WRAP53, DRC3, RFLNB, MGC12916, CDRT15, PELP1, SLC5A10, PIGL, PIRT, TMEM238L, PITPNM3, AKR1C4, LINC00670, SNORD65, TRPV2, SNORD49B, SNORD49A, SNHG29, TOM1L2, KIAA0753, MEIS3P1, TXNDC17,
MED31, UBE2G1, GLP2R, ANKFY1, MYH4, WSCD1, NT5M, NUP88, SPECC1, CUL4B, IL2RA, ZSWIM7, LRRC75A, MYOCD, GID4, TBC1D26, CDRT15P2, ADORA2B, PITPNA, PITRM1, ZZEF1, XAF1, SCIMP, ZFP3, PIEZO1,
NLRP1, ALDH3A1, TIMM22, MIR4731, KLF6, DIP2C-AS1, MIR5699, LINC00707, TTC19, LINC00700, FBXO39, MYH13, NCOR1, CCDC144A, DOC2B, AKR1C6P, ITGA8, LOC100130950, LOC100506713, RNASEK-C17orf49, BCL6B, CLEC10A, MIR195, RNASEK, SLC16A11,
MIR497HG, ALOX12, BACC1, SLC16A13, MIR497, ADARB2-AS1, ASGR2, TRPV1, RCVRN, IDI1, LINC00200

Set: PLB985
